Organism: Homo sapiens
Source: Alliance of Genome Resources disease annotations
Evidence codes: IAGP association of genotype and phenotype; IEA electronic annotation

Associated genes (7):
- CHL1 (cell adhesion molecule L1 like): implicated via orthology, IEA based on Nrg (Dme), lad-2 (Cel)
- L1CAM (L1 cell adhesion molecule): implicated, IAGP PMID:7920660; IAGP PMID:9643285; IAGP PMID:8786080; 1 more | implicated via orthology, IEA based on L1cam (Mmu), Nrg (Dme), lad-2 (Cel)
- NFASC (neurofascin): implicated via orthology, IEA based on Nrg (Dme), lad-2 (Cel), sax-7 (Cel)
- NRCAM (neuronal cell adhesion molecule): implicated via orthology, IEA based on Nrg (Dme), lad-2 (Cel), sax-7 (Cel)
- TRPM1 (transient receptor potential cation channel subfamily M member 1): implicated via orthology, IEA based on gtl-2 (Cel)
- TRPM3 (transient receptor potential cation channel subfamily M member 3): implicated via orthology, IEA based on gtl-2 (Cel)
- TRPM7 (transient receptor potential cation channel subfamily M member 7): implicated via orthology, IEA based on gtl-2 (Cel)

Disease: MASA syndrome
A hereditary spastic paraplegia that is characterized by hydrocephalus, spasticity of the lower limbs, adducted thumbs, aphasia, seizures, agenesis of the corpus callosum and intellectual disability in the mild to moderate range.
Identifier: DOID:0060246
Synonyms: adducted thumb with mental retardation; clasped thumb and mental retardation; congenital clasped thumb with mental retardation; Crash syndrome; Gareis-Mason syndrome; hereditary spastic paraplegia 1
Parent terms: is a X-linked recessive disease; is a intellectual disability; is a syndrome; is a hereditary spastic paraplegia
